caudal longitudinal muscle left
Caenorhabditis elegans, Alliance of Genome Resources curated wild-type expression

Caudal longitudinal male muscle

Identifier: WBbt:0003788
Parent terms: is a caudal longitudinal muscle

Genes expressed here (1):
- unc-45 (UNC-45/Cro1/She4 central domain-containing protein): (Nematoda Life Stage, in situ reporter) PMID:10648570
